axial vasculature
Danio rerio, FishEnrichr library Phenotype GeneRIF Predicted zscore

Set type: genes predicted for the term from their co-expression with genes already linked to it

Genes (80):
- ehd1b (EH domain containing 1b)
- timp2a (TIMP metallopeptidase inhibitor 2a)
- pard6gb (par-6 family cell polarity regulator gamma b)
- cldn5a (claudin 5a)
- tnfrsf1a (tumor necrosis factor receptor superfamily, member 1a)
- plod1a (procollagen-lysine, 2-oxoglutarate 5-dioxygenase 1a)
- stab2 (stabilin 2)
- ephb4b (eph receptor B4b)
- cemip2 (cell migration inducing hyaluronidase 2)
- ackr3b (atypical chemokine receptor 3b)
- mvp (major vault protein)
- hes1 (hes family bHLH transcription factor 1)
- amotl2a (angiomotin like 2a)
- tmem88a (transmembrane protein 88 a)
- jam3b (junctional adhesion molecule 3b)
- esama (endothelial cell adhesion molecule a)
- kdrl (kinase insert domain receptor like)
- cav1 (caveolin 1)
- fosl2 (FOS like 2, AP-1 transcription factor subunit)
- tek (TEK tyrosine kinase, endothelial)
- aqp1a.1 (aquaporin 1 (Colton blood group) a, tandem duplicate 1)
- crip2 (cysteine rich protein 2)
- jdp2b (Jun dimerization protein 2b)
- shha (sonic hedgehog signaling molecule a)
- sox18 (SRY-box transcription factor 18)
- acvrl1 (activin A receptor like type 1)
- smad1 (SMAD family member 1)
- tie1 (tyrosine kinase with immunoglobulin-like and EGF-like domains 1)
- foxc1b (forkhead box C1b)
- gas6 (growth arrest specific 6)
- dusp6 (dual specificity phosphatase 6)
- dll4 (delta like canonical Notch ligand 4)
- fhl1b (four and a half LIM domains 1b)
- ednraa (endothelin receptor type Aa)
- rap1b (RAP1B, member of RAS oncogene family)
- gna12a (G protein subunit alpha 12a)
- fzd2 (frizzled class receptor 2)
- klf6a (KLF transcription factor 6a)
- piezo1 (piezo type mechanosensitive ion channel component 1 (Er blood group))
- flt1 (fms related receptor tyrosine kinase 1)
- mcamb (melanoma cell adhesion molecule b)
- etsrp (ETS1-related protein)
- aqp8a.1 (aquaporin 8a, tandem duplicate 1)
- sparc (secreted protein, acidic, cysteine-rich (osteonectin))
- spry4 (sprouty homolog 4 (Drosophila))
- creb3l2 (cAMP responsive element binding protein 3 like 2)
- myo1cb (myosin Ic, paralog b)
- nrarpa (NOTCH regulated ankyrin repeat protein a)
- socs3a (suppressor of cytokine signaling 3a)
- naca (nascent polypeptide associated complex subunit alpha)
- pdgfrb (platelet-derived growth factor receptor, beta polypeptide)
- cdh5 (cadherin 5)
- loxl3b (lysyl oxidase like 3b)
- flt4 (fms related receptor tyrosine kinase 4)
- edn1 (endothelin 1)
- rpl36 (ribosomal protein L36)
- hey2 (hes related family bHLH transcription factor with YRPW motif 2)
- net1 (neuroepithelial cell transforming 1)
- cnn2 (calponin 2)
- atoh8 (atonal bHLH transcription factor 8)
- foxc1a (forkhead box C1a)
- hoxc9a (homeobox C9a)
- yap1 (Yes1 associated transcriptional regulator)
- sox7 (SRY-box transcription factor 7)
- ccdc80 (coiled-coil domain containing 80)
- mmp14b (matrix metallopeptidase 14b (membrane-inserted))
- wls (Wnt ligand secretion mediator)
- erg (ETS transcription factor ERG)
- egf (epidermal growth factor)
- sele (selectin E)
- egfl7 (EGF like domain multiple 7)
- il6st (interleukin 6 cytokine family signal transduce)
- frem1b (Fras1 related extracellular matrix 1b)
- msna (moesin a)
- shhb (sonic hedgehog signaling molecule b)
- rpl22 (ribosomal protein L22)
- lyve1b (lymphatic vessel endothelial hyaluronic receptor 1b)
- kdr (kinase insert domain receptor (a type III receptor tyrosine kinase))
- cxcl12b (C-X-C motif chemokine ligand 12b)
- urp1 (urotensin-related peptide 1)
